GCT
Homo sapiens, Harmonizome dataset COSMIC Cell Line Gene CNV Profiles

A Giant Cell Tumor (GCT) cell line derived from a human fibrous histiocytoma lung metastasis (Experimental Factor Ontology, EFO_0002182)

Set type: cell line
Association: gene-cell line associations by copy number variation of gene across cell lines
Measurement: copy number variation by microarray

Low copy number (2):
OR52N5 OR52N1
